Disease: Emphysema
Species: Rattus norvegicus
Database: Rat Genome Database disease ontology annotations
Description: A pathological accumulation of air in tissues or organs.
Identifier: DOID:9002884
Parent terms: is a Pathologic Processes
Child terms with annotated genes: Subcutaneous Emphysema (1); pulmonary emphysema (71)
Evidence codes: IEP expression pattern; ISO sequence orthology

Genes annotated directly (26):
- Ppp2r2c (protein phosphatase 2, regulatory subunit B, gamma): ISO from CTD PMID:22223484
- Abca3 (ATP binding cassette subfamily A member 3): ISO from ClinVar PMID:20656946; ISO from CTD PMID:26780485
- Ppp2r2a (protein phosphatase 2, regulatory subunit B, alpha): ISO from CTD PMID:22223484
- Apoe (apolipoprotein E): ISO from CTD PMID:24096154
- Tnf (tumor necrosis factor): ISO PMID:15805183
- Serpina1 (serpin family A member 1): ISO from ClinVar PMID:10194472; ISO from CTD PMID:25579632
- Tnfrsf8 (TNF receptor superfamily member 8): ISO from CTD PMID:29984229
- Serpine2 (serpin family E member 2): susceptibility, ISO PMID:21067581
- Mcam (melanoma cell adhesion molecule): IEP PMID:23649916
- Fbln5 (fibulin 5): ISO from CTD PMID:12189163
- Cebpa (CCAAT/enhancer binding protein alpha): ISO from CTD PMID:29078374
- Il17a (interleukin 17A): ISO from CTD PMID:27380433
- Fbn1 (fibrillin 1): ISO PMID:12598898; ISO from ClinVar PMID:25741868
- Ppp1r15a (protein phosphatase 1, regulatory subunit 15A): IEP PMID:22675432
- Mmp1 (matrix metallopeptidase 1): ISO PMID:19293200
- Nos2 (nitric oxide synthase 2): ISO from CTD PMID:24465666
- Mmp9 (matrix metallopeptidase 9): treatment, IEP PMID:22633097
- Hdac2 (histone deacetylase 2): ISO from CTD PMID:24040961
- Ppp2r5a (protein phosphatase 2, regulatory subunit B', alpha): ISO from CTD PMID:22223484
- Kl (Klotho): ISO from CTD PMID:9363890; ISO PMID:9363890
- Timp1 (TIMP metallopeptidase inhibitor 1): treatment, IEP PMID:22633097
- Mettl3 (methyltransferase 3, N6-adenosine-methyltransferase complex catalytic subunit): ISO from CTD PMID:33660100
- Cd46 (CD46 molecule): ISO PMID:21573156
- Nfe2l2 (NFE2 like bZIP transcription factor 2): ISO from CTD PMID:20133372
- Nfkb2 (nuclear factor kappa B subunit 2): ISO from ClinVar PMID:25741868
- Tp53 (tumor protein p53): ISO from CTD PMID:22276220

Further genes annotated to more specific terms (63):
Ccl2 Cxcl1 Nos3 Sftpc Il13 Hhip Ccr5 Cxcl3 Tlr4 Cxcl10 Mmp2 Smo Cx3cl1 Jun Egr1 Spink5 Adipoq Ctss Tlr2 Gclc Chi3l1 Gstp1 Ppargc1a Mmp12 Tgfb1
Ptger2 Nqo1 Scnn1b Hmox1 Defb1 Nfkbia Itgb6 Gstm3 Il17ra Il18 Fga Alb Cxcr3 Eln Cxcl6 Csf3 Ager Fut8 Elane Ccl11 Ephx1 Smpd3 Mus81 Cxcl9 Keap1
Gstm1 Tacr1 Fstl1 Ptgs2 Gstm5 Cst3 Pgf Bloc1s6 Ptma Ins2 Clptm1l Ednra Il1rl1
